microRNA set: long-chain fatty-acyl-CoA catabolic process (GO:0036116)
Species: Mus musculus
Database: miEAA, GO Annotations indirect mature

microRNAs (1):
mmu-miR-324-3p
